Tuberal nucleus
Mus musculus, Enrichr library Allen Brain Atlas

Set type: genes expressed above or below the brain average in a brain structure
Resource: http://www.brain-map.org/

Up-regulated or higher (427):
Abcc9, Abcg2, Accs, Acoxl, Actl7b, Acvr1c, Adamts18, Adamts2, Adat2, Adcy7, Adcyap1, Adi1, Aff4, Agrp, Ahsg, Akr1b10, Aldh1a1, Aldh1l2, Alkbh3, Alox12, Alox12b, Amdhd2, Angel2, Angpt1, Ankrd29,
Ano1, Ap4m1, Apoa1, Apoc4, Appbp2, Ar, Arg1, Arhgap22, Arhgap36, Arl6, Arpc1b, Asb4, Asf1a, Asf1b, Atf3, Atg7, Avp, Avpr1a, Axl, Baiap2l2, Batf3, Bcl3, Bik, Birc5, Bloc1s1,
Bpifa1, Bpifa2, Bpifb1, Brd1, Brd3, Btn1a1, C10ORF10, C10ORF71, C11ORF85, C12ORF56, C12ORF66, C19ORF43, C19ORF47, C21ORF62, C6ORF211, C7ORF34, C8ORF33, C8ORF37, Camp, Card11, Castor1, Cav1, Ccn4, Ccnb1, Ccs,
Cd320, Cd3g, Cdc14a, Cdhr2, Cdk20, Cetn3, Cfd, Chad, Chpt1, Ciao3, Cideb, Cinp, Clcc1, Cldn22, Cldn7, Clec7a, Cln3, Clrn3, Cmtm3, Cmtm8, Cnpy4, Col2a1, Colec11, COMMD3-BMI1, Cpa1,
Crabp1, Crabp2, Crip1, Cripto, Csn2, Ctsz, Cul7, Cwc15, Cxcl13, Cpn1, Cyp1b1, Cyp26a1, D2hgdh, Dapk2, Dcbld1, Dcxr, Ddi2, Ddx39b, Ddx55, Dennd10, Depdc7, Dhrs7c, Dlx1, Crp, Dnajc16,
Dnase2a, Dpm3, Dpyd, Dusp19, E2f2, Eaf2, Ears2, Edaradd, Egf, Emp3, Entpd6, Epo, Erlin2, Ern1, Esyt3, Ets2, Eya4, Ezh2, F3, Fam162a, Fam53a, Fank1, Fars2, Fasl, Fastkd5,
Fbxl12, Fbxo32, Fbxo8, Fcgr2b, Fezf1, Foxb1, Foxj3, Foxm1, Frg1, Fshb, G3bp1, Gabrq, Galnt1, Galr1, Gba1, Gcnt1, Ghrhr, Gk2, Glod5, Gna15, Gpr35, Gpr62, Grap2, Grhl1, Gsta3,
Gtf2a2, Gtf2h1, Gtf3a, Hars2, Haus4, Haus8, Hck, Heatr6, Hdc, Hemgn, Hes7, Hook3, Hormad1, Hoxd10, Hsf2, Htr3b, Htr6, Hyal1, Idnk, Ifit1bl2, Ifitm3, Ifrd2, Igf2bp1, Il13ra1, Il17b,
Il2rg, Impg1, Inmt, Insl5, Ints9, Irf1, Isg15, Isl1, Itgal, Itgb5, Jag1, Kcnmb1, Kcnv2, Kera, KIAA0895, Kif17, Kif18a, Klk10, Klkb1, Kprp, Lair1, Lat, Lcor, Lgals2, Lias,
Lman1l, LOC101929327, Lox, Lrrc40, Lrrc42, Lsm2, Lsm5, Mageb16, Magel2, Magohb, Mapk12, Mapkap1, Marco, Matn1, Mcm4, Mettl21a, Mfsd6l, Miox, Mlana, Mlc1, Mgat1, Mpg, Mpo, Mrgprx2, Mrpl24,
Mrps11, Mtmr10, Muc13, Myh14, Myl12b, Myo1f, N4bp2l1, Nadsyn1, Nags, Ncf4, Ncstn, Nemp1, Nipsnap3a, Nit2, Nkg7, Nlrx1, Nr5a1, Nudcd2, Nupr1, Obscn, Or4b1, Or4k1, Or4m1, Or8i2, Ostc,
Otp, Oxnad1, Oxt, Pacrgl, Pafah2, Panx3, Pard6g, Parvg, Pcdhb14, Pcdhb2, Pcsk1n, Pctp, Pdia2, Pdik1l, Peg10, Peli2, Pex7, Ggt1, Pgr, Phospho2, Pkd1l1, Pkhd1, Plcd1, Plekha8, Plscr1,
Pmch, Pnck, Pold2, Polr2c, Pomc, Prkg2, Prmt6, Prnd, Prr5, Pts, Pwp1, Qrfp, Rabl2, Rac3, Rad51ap1, Ralgps2, Rassf1, Rbbp8, Rbbp9, Rbm11, Rbm17, Rbpms, Rbpms2, Recql5, Reg4,
Rfc4, Rfx1, Rgs3, Rhbdd2, Riok1, Ripk3, Rnase10, Rnase4, Rnf138, Zfp36, Rnps1, Rsu1, Rtp2, Sardh, Scara5, Sectm1b, Serp1, Sft2d2, Sfxn1, Shq1, Shroom1, Slamf7, Slamf9, Slc13a1, Slc16a14,
Slc17a2, Slc24a1, Slc25a32, Slc2a4, Slc30a5, Slc4a1, Slc5a11, Slc5a2, Slc6a20b, Slc6a6, Sntg2, Snx11, Socs2, Spaca4, Spata4, Spon2, Srms, Stag1, Stat5b, Stk11ip, Tap1, Tex28, Tgfbr1, Timm50, Tmc6,
Tmem121, Tmem125, Tmem161b, Tmem176a, Tmem190, Tmem208, Tmem219, Tmem220, Tmem239, Tmem38b, Tmprss11d, Tnfrsf11b, Tnk1, Tnrc6a, Trim28, Trim50, Trip4, Trmt11, Tslp, Txndc11, Tyk2, Ube2l6, Ube2q2, Ube2t, Ubl4b,
Uck2, UGT2B28, Unc119, Ung, Usp1, Usp16, Vat1, Vma22, Vps11, Vtn, Vwa1, Wbp2nl, Wdpcp, Wdr72, Wif1, Wnt6, Xpc, Zc3h8, Zdhhc20, Zfp128, Zfp263, Zfp354a, Zfp518a, Zfp618, Zfp64,
ZNF275, Zscan10

Down-regulated or lower (448):
Aars1, Aatk, Abcg1, Abtb1, Acadvl, Acbd5, Acot13, Acsl3, Acsl5, Acvrl1, Adamts4, Adgrg1, Adora1, Adrm1, Aff3, Agtpbp1, Ahcyl1, Aifm1, Aip, Ak2, Akr1e1, Alkbh6, Amd1, Ankrd52, Ano7,
Apbb3, Aplp2, App, Arhgap44, Arhgef11, Arhgef3, Arl3, Arpc2, Asb13, Atg12, Atg3, Atp5f1a, Atp5mc3, Atp5mg, Atp5mk, Atp6v1d, Bltp1, BOD1L1, Bphl, Brsk1, Btbd2, Btf3l4, C11ORF87, C11ORF95, C18ORF32,
C1ORF43, C3ORF67, C5ORF34, C6ORF136, C6ORF222, C7ORF43, Cacnb2, Cacng7, Cadm4, Caskin1, Castor2, Cby1, Ccdc124, Ccdc91, Ccdc92, Ccni, Ccnt2, Cct2, Cct3, Cct5, Cd207, Cd34, Cdc16, Cdk16, Cel,
Cept1, Chat, Chlsn, Churc1, Ckap5, Clpp, Clptm1l, Cltc, Cntnap4, Cog4, Col11a1, Copz2, Cox5a, Cox6a1, Cpeb3, Cplx1, Creld1, Csde1, Csnk1a1, Ctbp1, Ctps1, Cttn, Cul5, Cwc22, CYP2C18,
D130043K22Rik, Dazap2, Dctn3, Ddx1, Ddx17, Ddx25, Dnaja2, Dock9, Dph2, Dph3, Drp2, Dstyk, Dusp11, Dvl3, Dync1li2, Ebf1, Eef1a1, Eef2, Ehd3, Eif1ax, Eif2ak2, Elac2, Elavl2, Elp1, Epas1,
Ercc1, Ezh2, Farp1, Fbxo7, fh, Frmd4a, Fxr1, Gabbr1, Gak, Galnt6, Gde1, Ggnbp2, Gigyf1, Gjc3, Glod4, Glrb, Cycs, Gng3, Gpatch8, Gpcpd1, Gpr158, Grb14, Gripap1, Grsf1, Gspt1,
Gtf2f1, Gucy1a2, H1f0, Hdac2, Hdac8, Hgs, Higd2a, Hnrnpl, Hnrnpr, Hsd17b7, Hspd1, Htatsf1, Hyou1, Idh3a, Iffo1, Ift88, Inpp5j, Insig2, Ip6k1, Ipo7, Iqcb1, Iscu, Kansl2, Kars1, Kcna2,
Kcnk9, Kctd20, Kdm1a, Kdm3b, Kdm4d, KIAA1467, KIAA1751, Klhdc8a, Klhl4, Klrd1, Kpna2, Krt12, Krt222, Krt26, Lamp1, Dld, Letm1, Lin52, Lipf, Lmo4, Lonp1, Lrrc59, Lypla1, Lzts2, Bap1,
Map3k13, Mapk8, Mbd3, Mdga1, Mea1, Med19, Meis2, Mgat3, Mgst3, Mllt1, Mpdu1, Mrfap1, Mrpl13, Mrpl54, Mrpl58, Mrps18a, Mrtfb, Mta3, Mtch1, Mtg1, Mtmr7, Mtrex, Mus81, Myo18a, Nacc2,
Naxe, Nckipsd, Ncoa1, Ndor1, Ndrg4, Ndufb2, Ndufs1, Ndufv1, Nfe2l1, Ngrn, Nipsnap1, Nme2, Nmnat2, Nprl3, Nsmce2, Nudt7, Nup188, Nup85, Ocln, Ogfod2, Ola1, Opcml, Osbp, P2ry13, P4hb,
Paf1, Palm3, Pank4, Panx2, Park7, Pcgf3, Pcyt2, Pdap1, Pdha1, Pdhx, Pdrg1, Pds5a, Pdzd7, Pex16, Pfkm, Pgk1, Phldb1, Pink1, Pip4k2c, Pisd, Plbd2, Plekha5, Plekhh2, Plekhm2, Plxnb3,
Polb, Ppm1a, Ppp1r18, Ppp1r1b, Ppp2r3a, Ppp5c, Pptc7, Preb, Prep, Prepl, Prpf18, Prr9, Psmb6, Psmc1, Psmc2, Ptchd1, Ptgfrn, Ptpn9, Lars1, Purb, Pygo1, Qrsl1, Rab1a, Rad23a, Rad23b,
Ranbp1, Rassf3, Rbm3, Rbm5, Rcbtb1, Rcc2, Rflnb, Rhot1, Rint1, RNF113A, Rnf214, Rnf220, Rnf34, Rnf6, Rpf2, Rpgrip1, Sack1d, Sbds, Scfd1, Scn8a, Sdhb, Selenom, Septin10, Serbp1, Sfxn4,
Sgo2a, Sh2b1, Shroom2, Sik2, Sin3b, Slc12a6, Slc25a25, Slc25a27, Slc25a3, Slc25a36, Slc2a6, Slc35b4, Slc35d3, Slc45a1, Slc5a1, Slc6a2, Slc71a2, Slco2a1, Smchd1, Smyd2, Snap25, Snapc3, Snapc4, Sncb, Snrk,
Snx19, Snx32, Sorl1, Sos1, Sox8, Sox9, Spag9, Sparcl1, Spop, Srm, Srpk2, Srsf4, Srxn1, Ssb, St13, St3gal3, St3gal5, Stam, Stmn2, Strn3, Sucla2, Sugt1, Supv3l1, Surf1, Taf5l,
Taldo1, Tbc1d5, Tbc1d7, Tbcd, Th, Tial1, Ticam2, Timm23, Timm44, Tk2, Tlk2, Tll2, Tmbim1, Tmcc1, Tmed5, Tmem127, Tmem25, Tmem98, Tmod1, Tmx4, Tpi1, Tpr, Tprg1l, Trappc3, Trappc8,
Trim23, Trim37, Trp53i13, Trp53inp2, Ttc19, Ttll8, Ttyh3, Tulp1, Ube2j1, Ube4a, Ube4b, Ubl3, Ubqln4, Ubr1, Ufm1, Ugcg, Ugt1a6a, Unc80, Uqcr11, Uqcrfs1, Usp28, Usp7, Vapb, Virma, Vldlr,
Vps36, Wars1, Rad51, Xrn2, Ywhag, Ywhah, Ywhaq, Zdhhc5, Zfp2, Zfp385b, Zfp462, Zfp609, Zfp639, Zfp800, Zfp830, Zfp91, Zmat4, ZNF23, ZNF397, ZNF398, ZNF597, Zranb1, Zwint
